advanced sleep phase syndrome 4
Rattus norvegicus, Alliance of Genome Resources disease annotations

An advanced sleep phase syndrome that has material basis in heterozygous mutation in the TIMELESS gene on chromosome 12q13.

Identifier: DOID:0061006
Synonyms: Advanced Sleep Phase Syndrome 4, Familial; FASPS4
Parent terms: is a advanced sleep phase syndrome
Evidence codes: IEA electronic annotation

Associated genes (1):
- Timeless (timeless circadian regulator): implicated via orthology, IEA based on TIMELESS (Hsa)
